Organism: Homo sapiens
Source: miEAA, HMDD precursor

microRNAs (6):
hsa-let-7b, hsa-let-7c, hsa-mir-92b, hsa-mir-205, hsa-mir-34b, hsa-mir-34c

microRNA set: Smoke Inhalation Injury
